Organism: Homo sapiens
Source: Enrichr library TargetScan microRNA 2017
Set type: predicted targets of a microRNA
Resource: http://www.targetscan.org/

Genes (1631):
AACS, ABAT, ABCA2, ABCB8, ABCB9, ABCE1, ABCF1, ABCG4, ABLIM1, ABLIM2, ABTB1, ACADSB, ACAP2, ACBD4, ACBD7, ACCSL, ACHE, ACTN4, ACTR1A, ACVR1B, ACVR1C, ACVR2A, ACVRL1, ADAMTS16, ADAMTS17,
ADARB1, ADCY5, ADCYAP1R1, ADM2, ADO, ADPRHL1, ADRA1D, ADRA2A, ADRA2C, AFF1, AFF2, AFF4, AGAP1, AGAP2, AGAP3, AGPAT4, AGPS, AGTR2, AHDC1, AHNAK2, AHRR, AK2, AK4, AK8, AKAP4,
AKAP6, AKT2, ALAD, ALDH1L2, ALDH7A1, ALDOC, ALG13, ALOX12, ALOXE3, ALPG, AMER1, AMMECR1, AMOT, ANAPC2, ANGEL1, ANKRD23, ANKRD40, ANKRD52, ANKS1B, ANKS4B, ANO7, AOC3, AP1S1, AP2B1, AP3B2,
APEX1, APH1B, APLNR, APOBEC3C, APOBEC3D, APOBEC3F, APOLD1, APPBP2, AQP1, AQP3, ARCN1, ARF4, ARHGAP23, ARHGAP26, ARHGEF39, ARHGEF9, ARK2C, ARK2N, ARL17A, ARL8A, ARPC4, ARPIN, ARSB, ARSK, ASAH1,
ASB1, ASL, ATAD3C, ATCAY, ATF3, ATF7, ATM, ATP1B1, ATP2B2, ATP5F1B, ATP6V0C, ATP6V0E2, ATP6V1B2, ATP8A1, ATP8B3, ATP9A, ATRNL1, ATXN1, ATXN1L, ATXN7, ATXN7L1, ATXN7L3, B3GNT2, B3GNT9, B4GALT1,
B4GALT2, BACE1, BAHCC1, BAIAP2L2, BAK1, BANF1, BATF2, BCAN, BCAP29, BCKDHB, BCL11B, BCL2L1, BCL9, BCL9L, BDP1, BEND7, BEST2, BICRAL, BIRC2, BMPR1B, BNC2, BOK, BORCS8, BPGM, BRF1,
BRWD1, BSN, BTN2A2, BTNL9, C10orf105, C10orf71, C11orf87, C14orf180, C17orf100, C19orf53, C1GALT1, C1orf21, C1QL4, C22orf46P, C3orf62, C5orf47, C6orf89, C9orf163, CA11, CACNA1I, CADPS, CALCR, CALM1, CAMK1D, CAMK2A,
CAMK2B, CAPN3, CASK, CASQ2, CAVIN1, CBL, CBLN2, CBX6, CC2D2A, CCDC198, CCDC25, CCDC33, CCDC68, CCDC87, CCDC88A, CCNL2, CCNT2, CCR7, CCSAP, CCSER2, CD164, CD207, CD3E, CD4, CD81,
CD83, CD93, CDC25B, CDC42EP1, CDCA8, CDK1, CDK16, CDK5R1, CDPF1, CECR2, CELF3, CELF6, CELSR3, CEP170, CEP170B, CEP20, CEP63, CEP97, CES2, CH25H, CHD5, CHGA, CHID1, CHN1, CHORDC1,
CHRAC1, CHRNA10, CHRNA4, CHST15, CHST2, CIMAP3, CLASP1, CLCA2, CLCN4, CLCN6, CLDN1, CLDN12, CLDN18, CLDN2, CLEC2A, CLEC2D, CLEC2L, CLEC4C, CLEC4F, CLIC4, CLIC5, CLIP3, CLLU1, CLMN, CLN6,
CLPTM1, CLTRN, CLYBL, CMTM3, CNNM1, CNNM3, CNTD1, CNTROB, COL10A1, COL1A1, COL5A2, COLGALT2, COPS7A, COQ5, COX15, COX6B2, COXFA4, CPLX1, CPLX4, CPM, CPSF7, CPTP, CREB3L1, CREBBP, CREM,
CRHR2, CRIP1, CRIPT, CRISPLD2, CRNKL1, CRTAP, CRTC3, CSDC2, CSNK1E, CSNK1G1, CSRNP3, CTCFL, CTSS, CTSV, CTXN1, CUEDC2, CUL3, CX3CR1, CXCL12, CXCL17, CXorf38, CYCSP5, CYGB, CYLD, CYP19A1,
CYP1A2, CYP27B1, CYP8B1, CYTH1, DAB2IP, DAG1, DAGLA, DAZL, DBF4, DBNDD2, DCAF1, DCAF12, DCAF17, DCAF7, DCAF8, DCLK1, DCLK3, DDA1, DDHD1, DDX28, DEDD, DENND3, DENND4A, DENND5B, DGCR8,
DGKE, DGKG, DGKI, DGKZ, DHDDS, DHFR, DIAPH1, DIS3, DISP3, DLAT, DLGAP1, DLX3, DLX4, DMBX1, DMD, DMPK, DNAJA3, DNAJA4, DNAJB12, DNAJC15, DNAJC16, DNALI1, DNASE1L1, DNM1, DNMBP,
DPF1, DPY19L2, DPYSL2, DRD2, DRP2, DSG3, DTNA, DTWD2, DTX4, DUS2, DUSP16, DUSP7, DVL3, E2F2, EBF1, EDA, EEIG1, EFCAB14, EFHD2, EFNA2, EFNB1, EFS, EFTUD2, EGFL8, EHD2,
EIF1AX, EIF3J, EIF4A1, EIF4B, EIF4EBP2, EIF5AL1, ELAPOR2, ELMO2, ELN, ELP3, ELP5, EMC10, EMILIN3, EMX2, EN2, ENOSF1, ENPP3, ENTPD2, ENTREP1, EPB41, EPB41L4B, EPCIP, EPHA10, EPHA4, EPN2,
EPYC, ERAP1, ERBB3, ERC1, ERF, ERMN, ERVV-1, ESR1, ETV6, EVI5L, EVL, EVPL, EXOC2, EXOC3L2, EXOC4, EXOC7, EXOSC5, EXTL3, EYA3, F11R, FAAP24, FADS2, FAM107A, FAM117B, FAM131A,
FAM156A, FAM156B, FAM174B, FAM219A, FAM219B, FAM222B, FAM43B, FAM89B, FAR1, FASTKD2, FAT3, FAXDC2, FBN1, FBXL16, FBXL20, FBXO16, FBXO40, FBXO41, FBXO45, FBXW8, FCHSD1, FEM1A, FERMT2, FERRY3, FGB,
FGD6, FGF18, FGF2, FKTN, FLRT2, FLYWCH1, FNBP1, FOSB, FOXA1, FOXI1, FOXK1, FOXN3, FOXP4, FOXQ1, FRMD4B, FSTL1, FSTL4, FUNDC2, FUS, FUT4, FUT5, FUZ, FZD5, FZD9, G2E3,
G6PC3, GAB2, GABBR2, GAD2, GALNT10, GALNT15, GALNT16, GALNT17, GALNT6, GAS1, GATAD2B, GBP1, GBP6, GCNT3, GCSAM, GDI1, GEMIN8, GET3, GFAP, GFRA1, GFRA4, GGA3, GGACT, GGCX, GHSR,
GID8, GIT1, GJA1, GJA5, GJB2, GJC1, GK5, GLCE, GLIPR1, GLIS2, GLIS3, GLRX, GLS, GLYCTK, GNAI3, GNB4, GNE, GNL3L, GNPTAB, GOLGA7, GOLM2, GPC6, GPD1L, GPHA2, GPR173,
GPR26, GPR83, GPRC5A, GPRIN3, GPT2, GPX5, GREM2, GRHL2, GRIA1, GRID2IP, GRIN2A, GRIP2, GRIPAP1, GRN, GRP, GRSF1, GSDMA, GSPT1, GSTM1, GSTM2, GSTM4, GUCA1A, GUCY2C, GYS1, H1-7,
H2AC6, H2BC18, H4C9, HAPLN4, HAS3, HAUS5, HBP1, HCN3, HCRTR1, HDAC11, HDAC7, HDGF, HEATR5B, HECTD2, HEMGN, HEMK1, HEPACAM, HGF, HGSNAT, HIC2, HIGD1B, HIP1, HIPK2, HJV, HK1,
HLCS, HM13, HMG20B, HMGA1, HMGB3, HNF4A, HNF4G, HNRNPA2B1, HNRNPA3, HNRNPLL, HNRNPU, HOOK1, HOOK3, HOXA7, HOXB3, HOXB9, HOXC6, HRH3, HS6ST3, HSD17B12, HSDL2, HSF4, HSF5, HSP90B1, HSPB6,
HSPG2, HTRA2, IBA57, IFNAR1, IFNLR1, IGF2BP1, IGF2BP3, IGF2R, IGFBP5, IGSF9, IGSF9B, IL10, IL11, IL13RA1, IL17C, IL17RA, IL18RAP, IL21R, IL22, IL2RB, IL6ST, ILDR2, IMPG2, INAVA, INKA2,
INO80D, INSM2, IPO5, IPO7, IREB2, ISLR, ISX, ITCH, ITFG2, ITGAV, ITPK1, ITPKB, JADE1, JADE2, JAKMIP3, JMJD7-PLA2G4B, JPH3, JRK, JUN, JUP, KALRN, KANK2, KAT2B, KATNAL2, KAZN,
KBTBD12, KCMF1, KCNC4, KCNH1, KCNIP2, KCNJ10, KCNJ2, KCNK6, KCNMA1, KCNN1, KCNN3, KCNQ3, KCNS1, KCNT2, KCTD20, KCTD21, KDF1, KDM4A, KDM4B, KDM5B, KDSR, KIAA0040, KIAA0232, KIAA1143, KIF5C,
KIF6, KLB, KLF12, KLF6, KLF8, KLHDC1, KLHL3, KLHL40, KLHL5, KLHL9, KLK3, KLRG2, KMT2A, KMT2D, KMT5A, KRAS, KRT32, KRT36, KRT76, KRT82, KRTAP1-3, KSR2, KY, LAMP2, LAMP5,
LANCL1, LAPTM5, LARP1, LAS1L, LATS1, LCE3E, LCOR, LCP1, LDAH, LDLR, LDLRAD4, LENEP, LGALS4, LGALSL, LGI3, LGSN, LHFPL3, LILRB2, LILRB3, LILRB5, LIN28A, LINC01565, LINC03040, LIPH, LMAN1,
LMO3, LMO4, LOXL3, LOXL4, LPAR1, LPIN2, LPP, LRAT, LRFN2, LRP2BP, LRP3, LRP8, LRPAP1, LRPPRC, LRRC20, LRRC75A, LRTOMT, LSM2, LSMEM2, LTAP1, LTN1, LYN, LYPD6, LZTS3, MAB21L2,
MAF, MAFK, MAL2, MALT1, MAN1A2, MAP1LC3A, MAP2K1, MAP2K3, MAP3K10, MAP3K13, MAPDA, MAPKAP1, MAST4, MAVS, MBL2, MBNL3, MBP, MC1R, MCAT, MCF2L, MCM10, MCTP2, MCTS1, MDGA1, MDK,
MDM2, MDM4, MEDAG, MEF2A, MEGF11, MEGF9, MEIS3, MEOX1, MEPCE, MFGE8, MFRP, MID2, MIEN1, MIGA1, MKRN2, MKRN3, MLC1, MLLT6, MMAA, MMGT1, MMP19, MMP2, MMP24, MMP25, MOB3B,
MOBP, MON2, MORC3, MOSPD1, MOSPD2, MPEG1, MPP2, MPPED2, MRGPRX2, MRNIP, MRTFA, MS4A15, MSI1, MTA2, MTAP, MTG2, MTM1, MTMR3, MTMR9, MTR, MTSS1, MTUS1, MUC21, MVB12B, MX2,
MXI1, MYH10, MYH14, MYH15, MYLIP, MYO15A, MYO3A, MYO6, MYORG, MYRF, NAA50, NAALADL2, NACC1, NADK, NADK2, NAIF1, NALF1, NANOG, NANOS1, NAP1L1, NAPA, NAV1, NCALD, NCAM1, NCAPH,
NCAPH2, NCK2, NCMAP, NCOA3, NCOR1, NCS1, NDE1, NDN, NDRG2, NDUFA9, NEUROD4, NEXMIF, NFAT5, NFATC3, NFATC4, NFE2L3, NFKBID, NHLRC4, NHSL3, NIPSNAP1, NKD1, NKX2-1, NKX2-4, NLN, NME9,
NMNAT1, NMNAT2, NMT1, NOL3, NOS1AP, NOTCH2, NOTCH2NLA, NOTCH4, NOX5, NPAS2, NPAT, NPTX1, NR1H2, NR2C2AP, NR2F1, NSUN4, NT5C1B, NT5DC3, NTN1, NTRK2, NTRK3, NTSR1, NUAK2, NUBP2, NUDT16,
NUDT21, NUDT4, NUMBL, NUP188, NUP50, NUTM2D, NUTM2G, OAS1, OAS2, OCEL1, OCLM, OLFML1, OLFML2A, OMD, ONECUT2, OPA3, OR51M1, OR7D4, OS9, OSBPL6, OSBPL7, OTUB2, OTUD3, OTUD7B, OXCT1,
PAG1, PAIP2B, PANK1, PARP11, PATZ1, PBX1, PBX2, PCBP2, PCBP4, PCDH1, PCDH8, PCDHA1, PCDHA10, PCDHA11, PCDHA12, PCDHA13, PCDHA2, PCDHA3, PCDHA4, PCDHA5, PCDHA6, PCDHA7, PCDHA8, PCDHA9, PCDHAC1,
PCDHAC2, PCDHB9, PCDHGA1, PCDHGA10, PCDHGA11, PCDHGA12, PCDHGA2, PCDHGA3, PCDHGA4, PCDHGA5, PCDHGA6, PCDHGA7, PCDHGA8, PCDHGA9, PCDHGB1, PCDHGB2, PCDHGB3, PCDHGB4, PCDHGB5, PCDHGB6, PCDHGB7, PCDHGC3, PCDHGC4, PCDHGC5, PCP4L1,
PDCD2, PDE11A, PDE4A, PDE4C, PDE4D, PDE5A, PDE6D, PDE6G, PDIA3, PDIK1L, PDK2, PDLIM2, PDZD7, PECAM1, PERP, PES1, PEX6, PFN1, PGBDF, PGF, PGK1, PGM3, PGPEP1, PGR, PHC2,
PHETA2, PHF21A, PHF8, PHIP, PHKA2, PHKG2, PHLDB3, PHLPP1, PHOX2B, PI16, PIAS3, PIK3IP1, PIKFYVE, PINK1, PIP5K1C, PIP5KL1, PITPNA, PITPNM3, PKD1, PKD1L2, PLA2G15, PLA2G2D, PLA2G4B, PLAC8L1, PLCD3,
PLD1, PLEK, PLEKHA6, PLEKHA8, PLEKHG4B, PLEKHH1, PLXDC1, PLXNA4, PMM2, PMPCB, PNMA3, PNMA5, PNPLA2, PNPLA4, PNPO, POLD3, POLH, POLR1A, POLR1G, POLR3G, POLR3H, POU2F1, POU6F1, PPARD, PPARGC1A,
PPARGC1B, PPFIBP2, PPIE, PPP1CC, PPP1R12B, PPP1R13B, PPP1R16B, PPP1R9A, PPP1R9B, PPP3CC, PPT1, PRDM15, PRDM2, PRELP, PRH2, PRICKLE4, PRKAR1B, PRKCE, PRKCI, PRLR, PRND, PRORP, PRP4K, PRPH2, PRR13,
PRR23C, PRR34, PRRC2A, PRRG2, PRRT2, PRRT4, PRSS38, PRUNE1, PSAPL1, PSKH1, PSMB2, PSMF1, PTAR1, PTCHD3, PTER, PTHLH, PTP4A2, PTPA, PTPN18, PTPN22, PTPN5, PTPRCAP, PTPRN, PTPRN2, PUS7L,
PYGO2, RAB11FIP5, RAB14, RAB1B, RAB22A, RAB27A, RAB27B, RAB2A, RAB2B, RAB34, RAB4B, RAB5B, RAB8B, RABGGTA, RAG1, RALGAPA2, RAPGEF1, RASSF10, RASSF3, RASSF6, RAVER2, RBBP9, RBFA, RBM15B, RBM4,
RBM43, RBM8A, RBMX, RC3H1, RCN1, RD3, RELL1, RELL2, RFK, RFLNB, RFNG, RFT1, RGL1, RGMA, RGR, RGS6, RHBDD1, RHOC, RIMS4, RIPPLY1, RLBP1, RMP64, RNASE9, RNASEH2C, RNASEL,
RND1, RNF10, RNF157, RNF222, RNF40, RNF41, RNF8, RO60, ROGDI, ROR1, RPA1, RPL28, RPP30, RPP38-DT, RPS6KA1, RPS6KA3, RPS6KA4, RPS6KL1, RPTN, RRAGD, RRM2, RRP1B, RTKN2, RTL10, RTP1,
RUBCNL, RXRA, RXRB, RYR1, S100A7A, S1PR2, S1PR3, SACK1A, SALL2, SAMD10, SAMD8, SAMD9, SAMHD1, SAP30L, SAPCD1, SARM1, SASH3, SAXO6, SBK1, SBNO1, SBNO2, SCAF11, SCN2B, SCN3B, SCN5A,
SCRT1, SCRT2, SCUBE3, SDC3, SDF2, SEC14L5, SEC23IP, SEL1L, SEMA4D, SEMA4F, SEMA4G, SEMA6A, SEMA6B, SERINC5, SERPINA1, SERTAD1, SERTM1, SETD1B, SETD4, SETD5, SFRP1, SFT2D3, SFXN3, SGCD, SGCG,
SGIP1, SH2D4B, SH2D5, SH3BGRL2, SH3BP2, SH3PXD2A, SH3PXD2B, SHANK2, SHB, SHC3, SHISA7, SHISA9, SHISAL1, SHMT2, SHROOM3, SIAH2, SIGLEC1, SIM2, SIRT6, SIX2, SLAMF6, SLAMF7, SLC11A1, SLC11A2, SLC12A6,
SLC14A1, SLC16A13, SLC17A7, SLC18B1, SLC19A1, SLC1A1, SLC1A2, SLC1A3, SLC22A15, SLC22A5, SLC23A1, SLC25A18, SLC25A21, SLC25A23, SLC25A26, SLC25A27, SLC25A4, SLC25A40, SLC25A42, SLC25A53, SLC26A9, SLC2A10, SLC2A11, SLC2A12, SLC35D1,
SLC35D4, SLC35E2B, SLC35F1, SLC36A1, SLC38A1, SLC38A4, SLC39A11, SLC39A3, SLC39A7, SLC41A1, SLC43A1, SLC5A3, SLC5A8, SLC6A1, SLC6A20, SLC6A6, SLC6A7, SLC75A1, SLC7A14, SLC7A2, SLC7A6, SLC9A1, SLC9B2, SLCO1A2, SLFN13,
SLITRK2, SMAD4, SMAGP, SMC1A, SMCR8, SMG7, SMIM24, SMPDL3B, SMS, SMYD1, SNN, SNTA1, SNTB1, SNTB2, SNX20, SNX27, SNX29, SNX30, SNX32, SOBP, SOCS3, SORD, SOX12, SOX18, SOX4,
SOX6, SP1, SP100, SP3, SP6, SPATS2L, SPDYE1, SPDYE3, SPDYE5, SPDYE6, SPRED2, SPRY3, SPTB, SPTSSB, SRD5A1, SRF, SRGAP2, SRPRB, SRRM4, SRSF2, SRSF4, SSBP3, SSH2, STAC2, STAM2,
STARD4, STARD8, STAT2, STC2, STK16, STK35, STK40, STOM, STPG4, STRN3, STS, STX12, STX17, STX18, STX1B, STXBP2, STXBP4, SUFU, SUSD2, SUSD6, SV2A, SV2B, SYNC, SYNGAP1, SYNGR1,
SYNPR, SYS1, SYT1, SYT11, SYT12, SYT14, SYT2, SYT4, SYT6, SYVN1, SZT2, TAB3, TACC1, TAGLN, TAMALIN, TANK, TAOK2, TARDBP, TAS2R9, TBC1D10B, TBC1D13, TBC1D23, TBC1D3, TBC1D3H, TBL1XR1,
TBX10, TBX3, TBXT, TCEAL1, TCF19, TCF3, TCP11L1, TCP11L2, TEKT3, TENM2, TENM4, TEP1, TESK2, TFB1M, TFCP2, TFDP2, TFIP11, TGFA, TGFB1I1, TGFBI, TGFBRAP1, TGOLN2, THRA, TINAG, TIRAP,
TKFC, TLCD3B, TLCD4, TLCD5, TLNRD1, TMBIM6, TMCC1, TMED2, TMEM106B, TMEM108, TMEM120B, TMEM121B, TMEM130, TMEM132E-DT, TMEM151B, TMEM164, TMEM169, TMEM179, TMEM185B, TMEM200B, TMEM229B, TMEM237, TMEM242, TMEM245, TMEM255A,
TMEM266, TMEM268, TMEM53, TMEM71, TMEM80, TMEM87B, TMEM92, TMT1A, TMTC1, TMX2, TNFAIP2, TNFAIP3, TNFRSF9, TNFSF12-TNFSF13, TNFSF13, TNFSF15, TNIP3, TNNI1, TNRC6B, TNS1, TNS3, TOMM20, TONSL, TOR1AIP2, TP53INP2,
TP63, TP73, TPPP, TRAK1, TRAPPC10, TREML2, TRIM44, TRIM45, TRIM66, TRL-AAG2-3, TRPM6, TSHR, TSLP, TSPAN1, TSPAN14, TSPAN15, TSPAN3, TSPYL4, TSPYL5, TTC14, TTC4, TTC7A, TTLL4, TTN, TUB,
TUSC1, TUSC2, TVP23C, TWSG1, TXNDC12, TXNDC5, TXNRD3, TYR, UBA1, UBE2G1, UBE2H, UBE2L6, UBE2QL1, UBR1, UBTF, UBXN4, UCHL5, UGT3A1, UNK, UPRT, UQCRB, URM1, UROC1, USB1, USP13,
USP53, USP54, UTP23, VAMP4, VANGL1, VASH1, VASH2, VAX1, VCL, VCP, VEZF1, VIPR1, VPS13C, VPS33A, VPS35, VPS36, VPS4A, VSNL1, VSTM4, VSX2, VWA1, VWA5B1, WARS2, WASF2, WDFY1,
WDR35, WDR82, WEE1, WIPI1, WWP2, XKR4, XPNPEP2, XPO4, XPR1, XYLB, XYLT1, YARS1, YBX2, YDJC, YIPF5, YLPM1, YPEL2, YWHAE, YY1AP1, ZBTB24, ZBTB35, ZBTB39, ZBTB43, ZBTB47, ZBTB7B,
ZBTB7C, ZC3H12C, ZC3H13, ZC3H6, ZC3HAV1, ZC4H2, ZCCHC9, ZDBF2, ZDHHC21, ZDHHC22, ZDHHC3, ZFP14, ZFP90, ZFR, ZFTA, ZIC1, ZIC4, ZKSCAN1, ZMAT3, ZNF100, ZNF132, ZNF214, ZNF275, ZNF300, ZNF304,
ZNF319, ZNF322, ZNF33A, ZNF346, ZNF362, ZNF395, ZNF417, ZNF442, ZNF461, ZNF490, ZNF518A, ZNF557, ZNF561, ZNF563, ZNF566, ZNF578, ZNF587, ZNF609, ZNF623, ZNF687, ZNF704, ZNF710, ZNF772, ZNF805, ZNF850,
ZNHIT6, ZNRF2, ZNRF3, ZRANB3, ZSCAN31, ZSWIM4

Gene list: hsa-miR-4278
